Gene list: PMC3766266-1476-4598-12-70-S2.xlsx-DePreter 13 Down-Gene ID
Species: Homo sapiens
Database: Enrichr library Rummagene signatures
Study: PMC3766266
Set type: gene sets mined from supplementary tables of open-access papers
Resource: https://rummagene.com/

Labelled down (949):
SRPK2, SH3GL3, SNAP91, NKAIN1, ENOX2, SPOCK2, MTCL1, CHCHD7, POMT1, MAN2B2, CDC42, PARK7, SLC35A1, DNAJC6, DLG5, SHTN1, INTS3, CCSER2, TRNAU1AP, STMN2, ACVR2A, CADM3, SGK1, SMPDL3A, ICMT,
ANXA2P2, GPR22, IL7, RAP1GAP, COX7A1, ATG12, TBCA, TLE4, SYNM, TCIM, KIF5C, RAB6B, FAM184A, ACADVL, KIF3C, PCLO, PCSK1, ARHGEF3, RIMS3, RNF103, RERE, BASP1, LYPLA2, ISCU, SHOC2,
EPCAM, BTBD3, TMBIM4, IQCE, MFN2, SLC1A4, CADM1, TBK1, PLXNC1, DLC1, SYF2, COMMD3-BMI1, ME1, CDC27, EPB41L3, CHMP5, PTPRK, SMAD2, SULT4A1, AMIGO2, HTATIP2, DNAJB2, UBE2B, HRK, TRIM2,
ARL6IP5, SKP1, DDAH1, VAMP3, AKR1C4, STMN1, TRAPPC3, FECH, ANK3, CFHR1, SMARCA1, AGT, NEK7, TMEM50A, TIMP3, AGTPBP1, RHOC, THSD7A, GNAZ, AKAP6, BMAL1, ZFHX4, SCRN1, RAB3GAP2, IFRD1,
CTNNBIP1, PEG10, MXRA7, LASP1, CSTA, MED8, DAPK1, TMEM165, NAV3, NLRP1, SLC25A12, TMEM255A, TH, CBX1, EPM2A, CACNB3, GCH1, KIAA0513, TSPYL1, SETD1B, CNR1, DIPK1A, CELSR2, GJD2, COBLL1,
KLF11, SERPINE2, RADX, PAFAH1B1, FIS1, CDH18, ARL8B, GABBR1, MAP7D1, PRB4, PTN, APLNR, GNPTAB, C2CD5, TUBG2, BEX3, MON2, RUNDC3A, NIPSNAP2, UPP1, GNG12, NNAT, TARBP1, DCTN3, DNAJB9,
MAP1A, RCAN1, ATP13A2, CUL3, PANK4, YWHAH, ARL4C, SV2B, RETREG2, RIOK3, GAP43, SLC25A4, HES1, SRSF4, ZNF804A, PRB1, VCL, RAMP3, FAM131A, ATP6V1A, TPPP3, SV2C, PTPN18, MRFAP1, RGS1,
PRPH, PKN2, HERC1, PIPOX, SV2A, ITGB5, PTPRF, SLCO3A1, GNAQ, ATP6V1G2, NOTCH4, OPHN1, PTPRD, SYNE1, SLC18A2, FBXL5, COQ10B, MACF1, CDK13, PLD3, CHGB, CMPK1, DRC9, FAM131B, DLG1,
CROT, PTGFR, ITGB1, ACYP1, MAP1LC3B2, THRA, SPTBN4, DRD2, TUBGCP4, TSC1, GNS, ZNF423, PUM1, TSG101, NPTN, RHOT1, RUNX1T1, HOXC4, CUL1, IL13RA1, CREM, NFE2L2, KLF9, MYO15B, TMEM45A,
RHBDF1, CAP2, SNCA, MARCKSL1, VPS4B, ANXA5, RBFOX1, GNG3, STX1A, IGFBP5, MLLT11, IFT20, ZDHHC17, R3HDM2, PRKAR1A, SCG5, GFRA3, ZHX2, PIGV, AHR, MAPRE2, ACYP2, SERINC3, CFHR2, TMEM80,
BICD1, MRFAP1L1, MACO1, ITSN2, PNMA8A, TUSC3, PIK3CD, KBTBD2, PPP4R3B, SOX15, PYROXD1, LPL, ADGRB2, TBCB, CERT1, ARID1A, KDM7A, SESN1, TFAP2B, SCN3A, CHMP6, FKBP1B, MRPS33, SLC9A6, BIRC2,
LMBRD1, DPP6, DERA, DKK1, VAMP1, TRAPPC8, ECEL1, JAKMIP2, RNF11, MKRN1, PACSIN2, NREP, CD302, USP24, MOAP1, EPB41L1, ADCY1, RRAGA, UBE2E3, ST6GALNAC5, CTNND2, RB1CC1, CD9, PDE4DIP, SLC22A14,
LEPROT, GABARAPL3, H6PD, BLTP1, ULK2, CD200, CADPS2, INSIG2, FAIM2, PTPRH, TNKS2, GTF2H1, EIF4G3, GPRASP1, RHOQ, CREBL2, WTAP, RGS7, CALB1, CAMK2G, TUBA1A, CFAP20, MAP4K3, SNX3, CLCN3,
RETREG1, PTBP2, LIMK2, TMCC1, FOXJ2, CDC5L, KRT10, UBR5, PER3, ACSL3, ST7, FEM1B, PGAP4, PRKCZ, WBP1L, PSMD11, TACC1, RALGPS1, SNAP25, PPL, CD59, AKTIP, PHC2, RSBN1, PRH2,
TUT4, OSBPL9, RABGEF1, FAM222B, RFTN1, MAP7, MAGI2, CYB5R1, CRAT, SLC25A16, COMMD3, MBD1, PCP4, DPYSL3, CSGALNACT1, ENOX1, SPRING1, AKAP7, PTS, CRCP, CDK14, NDEL1, ATXN1, GIGYF2, CAMTA1,
LPAR1, SYN3, DDC, PKIA, CYP46A1, SNX15, NOL4, ASTN1, MRS2, DNAJB4, UBE4B, GOLPH3, LPP, RABGAP1L, NCAM1, NR3C1, TCTA, RUFY3, MAP1LC3B, SRR, MRPL34, CNTNAP2, PIGZ, SZRD1, ADRB2,
SLC38A2, SYT1, DYNC1I1, OSTM1, AHI1, FOXO3, WSB1, RGS5, KIFAP3, ZNF292, FANCL, YIPF1, NCK1, TRPV2, DUSP1, CLIP1, REEP5, MINDY3, DNAJC8, SPAG9, ANKS1A, TM2D3, VPS13D, XK, ATP6V1E1,
INPP5F, ACTR10, PLAT, MED13L, MAOA, CD164, FLOT1, LHFPL6, KIAA0232, RBFOX2, ARPP19, NCKAP1, CDK17, DCTN2, FBXO11, NTRK1, SERPINB6, ZMYM4, TDRD7, AK5, PTGER1, ARAP2, TUBB2B, TRIM8, TMEM47,
NDST2, N4BP2L1, FAXDC2, NISCH, ADGRL3, ZFAND6, TNC, GALNT6, MAP2K4, NGRN, VPS45, TMEM9B, RAPGEF6, TMX4, AAK1, BTBD8, CYTH1, PCSK1N, P4HTM, RABGGTB, KLHL2, MAP3K5, GABRP, IMPA1, MTSS1,
ATP6V0E2, TSPAN13, SPEG, PIGK, EIF4G2, NSF, DKK3, FRY, VAMP2, ATP6V1H, BSCL2, OPTN, ATP9A, FAM3C, SPOCK1, ARHGEF10L, GALNT11, SGPL1, ANXA2, MTCH1, AUH, CLTC, CAB39, DOCK4, SCN3B,
URGCP, SLC18A1, ATP2B4, AMPH, NDUFA5, MFSD11, LRRFIP2, RNF38, CZIB, TLN2, PIK3IP1, USP15, GABARAP, RLF, LRPAP1, MBNL2, LIN7B, CHD5, SELENOP, ATP1B1, SORBS2, LYST, PUDP, EMC1, PINK1,
NLRP3, NR4A1, USP48, EPHA5, CDC42EP4, CAPZB, SOS2, TTLL1, DGCR2, KMT5B, ITGA7, COL7A1, EID1, ARHGAP22, TAX1BP1, ZFC3H1, TMEM59, CACNA2D3, HMX1, PIP4K2C, RGS17, SERPINI1, GUCA1ANB-GUCA1A, WDR47, GTF2B,
GUCY1B1, PEX11B, NRDC, DYNC1I2, STX12, TEK, INPP1, STAC, HSPB8, PEA15, REEP1, CLK1, TCF4, AUTS2, AKR1C2, PRPSAP2, CCNL2, MAPK6, LONP2, PMP22, SYNGR3, TUBB2A, FUCA1, ATF3, PHOX2B,
PCSK2, LRRN3, NECAP1, KCNB1, KIAA0930, MAP3K3, EIF4A2, CPE, SAMD4A, GUCA1A, FGG, CDS2, KLHL9, PHTF2, ABI1, CRADD, SCN9A, WSB2, TIA1, MAPK8IP1, PIK3R1, LEMD3, ADIPOR1, ZSCAN26, ABCA5,
LRRC40, CLSTN1, GNAI1, ZFYVE16, CYP3A5, VWA5A, NFE2L1, SSX2IP, ERC2, NRCAM, RPL38, RIMBP2, DOCK3, LIN7C, TM2D1, ATP5IF1, VPS13C, DST, EPS8, FIG4, KCND2, TERF2IP, BACE1, GDPD5, VOPP1,
NEK1, CLASP2, ELAVL4, MMD, ENTPD4, GGNBP2, TBC1D9, FBXL2, ITGA8, SERINC1, ZBTB38, FAM53C, SRP14, R3HDM4, CBX7, RND2, EFR3A, EPS15, PRKAR2B, DYNLT1, CASD1, SYT17, UCHL1, IGSF3, DCLK1,
PJA2, SCG2, ERMP1, NEBL, APMAP, PPM1B, LRRC17, BAZ2B, DNAJB6, BBS4, VAT1, MEAF6, ELOVL4, SCRG1, YPEL5, KIF1B, CD63, ADH1C, FST, SERPINA1, TUFT1, PRDM2, ING3, HMGN3, ACVR1B,
SYBU, EPAS1, SEMA3G, TANK, ITM2C, BPGM, CNTN1, ZER1, GAS7, TSC22D1, MAGED2, PPP1CB, LRRC47, ATP6V0B, MKRN4P, GREM1, APP, ATP5MF, ANKRA2, DIRAS2, ZEB1, SCN2A, PAK3, S100A13, CYP3A43,
HNF1B, NCOA6, NCALD, BBS9, ISCA1, UFM1, HBP1, GADD45A, SNRK, TTC39A, ASTN2, PPP2R5B, CYFIP2, FNBP1L, S100PBP, SREK1IP1, TF, SEC24A, RUNDC3B, TNFAIP3, KLHDC10, CSPG5, OAT, BCL10, JAG1,
MCF2L, MATN2, SYN2, RND3, ANKRD46, EFNB3, IFFO1, FARP2, TUBA1B, DNM3, MEIS2, TSPYL6, ATP6V1F, STEAP3, BLCAP, DUSP26, RCAN2, NEMF, SOBP, PITPNA, RAB1A, TIMM22, MPZL1, ING4, PRKACB,
RAB15, ZFPM2, RPS28, AKR1C3, PLPPR4, ZBTB16, ZNF672, RHOB, DBH, ADCK2, RSRP1, RAB3GAP1, RRAGC, ADGRB3, CAMK2B, LRRTM2, EFCAB14, BMI1, PPFIBP2, TMEM14A, ACTB, HABP4, SLC30A1, TCAF1, CLCN6,
RBX1, EZH1, EPHX2, ATP6V1B2, RBMS1, EMC7, RAPGEF5, WIPI2, ATP7A, NOC2L, EEF1A1P5, HPCAL4, ARMC8, MATCAP2, DNAJA1, OAZ2, GRAMD1B, ZBTB20, DENND2A, ADH1B, QPCT, ATP8A1, TMEM62, RAB3B, MFSD1,
PTPRM, NQO1, PRH1, C1D, PSMD10, ANXA7, SNX4, STXBP1, STMN4, KIF3A, GRIA2, HMGN2, SARAF, PRKRIP1, DUSP22, SNX10, ATP6V1G1, CAPZA2, PMM1, TDRD12, ALDH3A2, APOLD1, SHC2, OTUD4, PPIP5K2,
PEF1, PTP4A2, GOLM1, CHN2, ZC2HC1A, CPEB1, HIVEP2, CSRP1, APOC1, GABARAPL1, AHNAK, L1CAM, LAMA4, APBA2, MYO16, NAP1L3, YWHAQ, FAM174B, CYB561, FBXO42, CYB5R2, PPP3CB, FBXO9, NAGK, NUDCD3,
LRRTM4, SYNE3, RTN1, ATP5F1A, SUN1, PRB2, ABLIM3, FBXO3, GABARAPL2, IGSF1, DMXL2, RTN4, PRKCB, SRSF11, RAC1, NTRK3, LUZP1, SLC6A2, DENND1B, JUN, TTC13, OSBPL3, DDX5, GPX3, TUBB3,
PAM, SRI, SCHIP1, FRZB, ZNF512B, ALCAM, CD44, PSMC2, MEIS1, GET1, MYT1, KRT17, CIRBP, GNAO1, MORF4L1, MED21, SLC35A5, ZNF365, CHD9, CCDC92, NPY, ALDOC, BRF2, TRAPPC14, XPO7,
TAGLN3, SPTBN1, ITM2B, STAT3, TULP4, USP33, MTMR3, PTPRN2, SLC22A4, CLDN14, TUBA1C, SDC2, NSUN6, ADH1A, HMGCL, RGS3, TNFAIP1, PDGFD, MDH1, TG, NDRG4, CEP104, TRMT5, GLS, PNISR,
DGKB, RAP1GAP2, PHLDB1, PRR5, DNAH3, PBX1, AKR1C1, TSPYL4, PRB3, EEF1A1, ADORA1, SCPEP1, RFK, FAM8A1, RBM5, ATP6V0D1, CHST12, NSG2, SYT13, WSCD1, BSDC1, CLGN, BEND5, ACTL6B
